# heterotrimeric g-protein complex

Organism: Homo sapiens
Source: Harmonizome dataset COMPARTMENTS Text-mining Protein Localization Evidence Scores
Set type: cellular component
Association: protein-cellular component associations from automated text-mining of biomedical literature
Measurement: association by text-mining

Any of a family of heterotrimeric GTP-binding and hydrolyzing proteins; they belong to a superfamily of GTPases that includes monomeric proteins such as EF-Tu and RAS. Heterotrimeric G-proteins consist of three subunits; the alpha subunit contains the guanine nucleotide binding site and possesses GTPase activity; the beta and gamma subunits are tightly associated and function as a beta-gamma heterodimer; extrinsic plasma membrane proteins (cytoplasmic face) that function as a complex to transduce signals from G-protein coupled receptors to an effector protein. (Gene Ontology, GO_0005834)

Genes (355):
SUCLG2, GNAQ, ADCY2, RGS4, RGS2, GNB3, HBG2, RGS3, RHO, RGS16, RGS14, RGS8, ARHGEF1, RGS12, PDC, RIC8A, RGS5, GNAS, GNB5, RGS7, RGS6, RGS1, GRK2, PLEK, ARHGEF12,
PLCB2, RGS19, GPSM1, GNGT2, AKT1, GNAI2, GNA11, ADRB2, RAC2, ARRB1, PDCL, MCF2, RGS11, CDC42, RGS10, FNDC1, RGS18, RIC8B, ARHGEF25, GNG2, PIK3CG, GPSM3, MBTPS1, RGS20, GNA15,
SRC, GNGT1, GNAZ, RASD1, CCDC88A, GPR176, KCNJ3, ZHX2, RACK1, S1PR2, HRAS, RASD2, GNA13, RGS17, GNAT2, NGB, RASA1, RAP2B, TMTC1, S1PR1, F2R, RAC3, RAC1, NUCB1, FZD2,
PLEKHG2, GNA12, LRPAP1, GNG5, ARRB2, LGR4, RGS9, GNB4, NME2, GNAT1, PLCB1, S1PR4, RAB1B, SRF, SAR1A, JUN, SUCLG1, PIK3CB, WDR26, ARF3, CHRM2, ADRA2A, EDN1, C5AR1, GNB1,
GNAO1, PTH, CHRM1, PREX2, CALM2, CALM3, CALM1, KNG1, GNG3, KCTD12, CDKN2A, LGR6, GNRHR, CGB1, CCDC88C, ITCH, PRB1, SMO, GPR68, KCNJ12, BTK, AGTR1, PLEKHA6, LPAR2, NME3,
FZD1, GRB2, GNAI3, NME4, RRAS2, ITK, GNG10, FRMPD1, PLCH1, PLCB3, CCR8, CD47, INS, DNAJC14, CXCL12, FYN, PLD2, MAPK8, FPR1, ARF1, CAV1, KCNJ5, S1PR5, AKAP13, TRIM47,
CGA, AKAP10, KCNH3, GNA14, REM1, HERC1, RGS22, GNAT3, RAP1B, NME1-NME2, LGR5, CYTH2, PAQR9, PIK3CA, TTC1, FLOT1, NPS, ADCY10, PLCG1, MGAM, DVL1, FOS, RSPO1, CLK2, NMB,
ARHGAP1, S1PR3, GSTA3, GSTA2, GSTA4, CHRM3, GSTA1, LYN, TXK, RAP2A, ARF6, PTH1R, PIK3R6, EDNRA, TULP2, CASR, PAFAH1B3, OPRM1, PLCB4, CCL13, RAP1A, SCTR, PRKD1, CSK, ACKR5,
GPR4, EYA2, SAG, CDC123, NME1, GNG11, PLD1, EGFR, GRP, TAS1R1, OR51E2, WNT3A, IGF1, PLA2G1B, PKD1, PAQR6, CXCR2, OPN5, HADHA, DRD2, TBXA2R, CXCR5, RASGRF1, CCR5, GIPC2,
INSR, PHPT1, SCGB2A2, CHRNG, FZD6, PAK1, GIPC1, LCK, UBXN11, SPHK1, RHEBL1, CCL1, GRK1, RARRES2, GNAI1, CAV3, E2F8, PTK2B, TRPM1, BMX, RAB8A, DVL3, AXIN1, PTGER1, KCNN4,
ADCYAP1, GPR6, RAB1A, CAPRIN2, PDE3B, NDUFB11, F2RL1, PGA3, PGA4, PTHLH, SYK, PAGE5, OXTR, PTGS2, NMBR, NGF, TNK2, CNR1, PDGFRB, GRM5, ARHGEF3, TRAF3, MICOS13, ICMT, TAC1,
CXCL8, PIK3CD, HNF4A, MYL2, STMN2, KLHL2, DECR1, PCLAF, KSR1, TAS1R3, BCL2L11, NOL3, RAB3A, PTGER3, CACNA1B, PPP1R9B, GLP2R, KCNJ14, PTGIR, GABBR1, GLI1, CXCR1, PAQR3, LIPI, CCR1,
RAP1GAP, CCR3, HADHB, RND1, NF1, RBPJL, ADCY5, ADGRG6, SYNE1, CFTR, MAPK3, RPS6KB1, GPSM2, PTGER4, CETN1, MIR27B, PLCH2, CCK, VNN2, TULP3, LTB4R, IRS1, PAK4, KLRB1, WNT9B,
CSF1, ATF6B, OPRL1, CREB1, FPR3, OPN4, STAT3, PROKR2, RAPGEF3, TSHR, LCP1, ZP3, YES1, GRPR, RPS6, NME7, RAB3B, PSMC6, CXCL11, DDI1, TMED2, LCMT1, MAP2K1, ATN1, GLP1R,
SST, CAV2, ADCY6, SEMA3D, ARHGEF18
